# RREB1 (ras responsive element binding protein 1)

Organism: Homo sapiens
Source: ChEA3 tissue library, ovary
Content: genes co-expressed with the factor in samples of this tissue

Co-expressed genes (300):
PKNOX2, SLC5A5, ADCY10P1, KSR2, NPIPB4, USP17L18, MECOM, BEND3P2, AGAP13P, SLC49A3, MTND4LP10, ARL2BPP1, MTND3P2, HDAC6, RP11-565H13.3, EXOGP1, PSTPIP1, AC018442.1, RP5-964H19.2, RP11-510M2.4, RP11-1109M24.15, OR51F5P, LST1, SBK1, RP11-97N10.1,
CICP11, MED28P8, RP11-419M24.5, RP5-901A4.5, OR51H2P, KRTAP10-13P, ZNF724, CD300E, ABCA17P, ASS1P1, MTND1P11, PPP1R21, AMELX, SLC1A7, GARIN5B, RP6-218J18.2, RP11-747H12.1, KRT8P23, PTCRA, LGALS7, PDE10A, RP11-560A7.1, RP11-397E7.4, RYR1, SUMO2P17,
SLC25A5P5, ATRIP, EPHA1, SOX10, IGSF9, FLI1, WFIKKN1, IFNL4, CH507-254M2.4, RP11-296P7.4, CICP20, TCF21, FAM90A18, FAM90A19, FAM90A14, OR10R3P, MYL10, RP11-549A6.1, TSNARE1, FAM90A8, FAM90A3, RP11-420H19.1, FAM90A5, FAM90A16, RP11-807H22.5,
FAM90A9, CDH22, CLRN2, GALNTL6, OSCAR, CTD-2258A20.3, YBX1P7, RP11-140K17.2, RP11-677O4.4, TEDDM1, Z95704.3, FAM90A4P, BTN1A1, IRX1, OR8H1, OR2A12, CCDC154, BRWD1P3, GGTLC1, SLC22A8, RP11-927P21.7, C6orf47, OR7E8P, ATG2A, OR51I1,
FIG4, GABRA3, P2RX6, MARK2P6, MTCO1P51, AC006509.4, EEF1DP5, CRYAA, FAM27E3, CFAP97D1, WDR81, FNIP2, USP16, SH2D7, USP17L24, USP17L25, USP17L26, RP11-355I22.8, FAM90A10, MYO5BP3, RP11-551L14.4, RP1-4G17.5, RP11-333A23.2, C20orf204, SPHK1,
THBD, DUSP8P1, SLC35G5, TCEANC, ZNF775, SEPTIN4, GABRA2, CNGA4, FCN1, HARS1, DUSP8P2, BCAM, FAM90A13, PLEKHG7, TMCO5B, RP3-497J21.1, ZBED8, YBX1P4, CTB-95D12.1, RP11-794P6.2, HLA-V, RP5-1121H13.1, ZBTB47, RP11-1023L17.1, TNR,
RAB44, DUX4L27, SPATA31A7, CLCN3, ZBTB14, RP11-241I20.1, SRCIN1, BX842568.1, PNPLA4, RFPL3S, CALR4P, SEC11A, DRG1, GDF6, OLIG1, KRTAP5-9, GNB5, CNGA1, CTB-88F18.2, AC092570.4, OR52I1, AC002984.2, SLC2A4, HMGA2, SLC35G3,
LYL1, OR7E29P, WFDC10B, VASH2, PDZD2, IL5RA, CCDC13, MGC2752, DENND2B, IQCN, RP11-995C19.2, CDK12, MDGA1, IGKV1D-17, RP4-614O4.11, CHCHD2P9, EEF1A1P34, KEL, RPH3A, SMIM19, RP11-49K24.9, DOCK8-AS1, SAXO4, ZNF320, PGA3,
DNHD1, TNK1, ANGEL1, CTD-2521M24.10, CTD-2554C21.1, RP11-956A19.1, ZFYVE21, FKBP4P2, MMACHC, RP1-128M12.3, MFSD6L, RP11-164C12.1, SACK1E, SIGLEC1, FXYD1, KRT26, RP11-345J4.3, CHIC2, PLEKHA7, UBXN11, HHIPL2, RP11-385D13.1, MC2R, DNM1P46, SMG1P7,
TNS2, BCORL1, RP11-648O15.1, PRRG2, RP11-516A11.1, TNPO1P2, RP11-347C12.3, MTND4P4, PLCE1, GPR173, AC104389.31, RP11-546B8.1, PSPN, PANO1, HIF3A, TRIM26, LPIN3, FBXW8, KIF21B, RP4-728D4.3, HOXB13, ATP2B3, PLA2G7, TVP23A, RP11-798G7.4,
RP4-791K14.2, SLC37A1, TRBV7-3, ZNF788P, TUBBP8, OR2A5, ZNF101P1, TPPP, SCN2B, MAMLD1, FAM8A6P, DCDC2B, KCNG4, C1QTNF5, SPDYE20P, RP11-753G20.2, TAS1R3, RP11-475E11.2, ZNF785, KRT78, CTD-2033A16.2, ANAPC7, OTUD6A, U51561.1, ZNF8,
PPARGC1B, RP5-1041C10.3, ZNF890P, NKG7, TMCO1, TRIM56, SPATA31B1P, AP004289.1, CCR4, REDIC1, LONRF2P1, NFATC4, MAPK15, RRP7BP, LPAR5, ZGPAT, TBC1D29P, INTS5, GRAMD4P8, RAP2C, SRRM4, IGHA2, BNC2, STYXL2, ITGAL
